Organism: Mus musculus
Source: Enrichr library Tabula Muris
Set type: marker genes of a cell type
Resource: https://tabula-muris.ds.czbiohub.org/

Genes (84):
Pecam1, Aqp1, Unc45b, Aplnr, S1pr1, Palmd, Mall, Afap1l1, Sema7a, Egfl7, Sncg, Gng11, Arap3, Rasip1, Cav2, Mgll, Dysf, F11r, Tcf15, Bcam, Gpihbp1, Ccdc85a, Pdgfb, Pde2a, Dll4,
Apold1, Esam, Hspb1, Icam2, Cyyr1, Thrsp, Ecscr, Itga6, Adcy4, Shank3, Arhgef15, Sox18, Kcna5, Btnl9, Gpr4, Ushbp1, Aqp7, Cldn5, Sox17, Erg, Timp4, Cd93, Cd300lg, Id1, Itga1,
Nos3, C1qtnf9, Mmrn2, Kank3, Sox7, Tie1, Fabp4, Kdr, Ablim3, Rbp7, Tm4sf1, Flt4, Tspan7, Cd200, Cav1, Cyp4b1, Epas1, Mcf2l, Pcdh17, Eng, Podxl, Ptprb, Clic5, Robo4, Cd36, Scarb1,
Jam2, Cdh5, Myct1, Nherf2, Lmcd1, Emcn, Flt1, Tinagl1

Gene set: Endothelial Cell Fat CL:0000115
